Endocrine and other factor-regulated calcium reabsorption
Mus musculus, miEAA, KEGG mature

microRNAs (140):
- mmu-miR-129-5p
- mmu-miR-669i
- mmu-miR-495-3p
- mmu-miR-3086-3p
- mmu-let-7d-5p
- mmu-miR-669g
- mmu-miR-466c-3p
- mmu-miR-669k-3p
- mmu-miR-133a-3p
- mmu-miR-466l-5p
- mmu-miR-1306-5p
- mmu-miR-882
- mmu-let-7g-5p
- mmu-miR-298-5p
- mmu-let-7f-5p
- mmu-miR-182-5p
- mmu-miR-301b-3p
- mmu-miR-124-3p
- mmu-miR-741-3p
- mmu-miR-669f-5p
- mmu-miR-369-3p
- mmu-miR-5125
- mmu-miR-1198-5p
- mmu-miR-7a-1-3p
- mmu-miR-466q
- mmu-miR-340-5p
- mmu-miR-466b-3p
- mmu-miR-687
- mmu-miR-410-3p
- mmu-miR-153-3p
- mmu-miR-344d-3p
- mmu-miR-377-3p
- mmu-miR-467g
- mmu-miR-669h-3p
- mmu-miR-883a-5p
- mmu-miR-3473a
- mmu-miR-875-3p
- mmu-miR-466d-3p
- mmu-miR-3065-5p
- mmu-miR-691
- mmu-miR-125b-1-3p
- mmu-miR-362-5p
- mmu-miR-3064-5p
- mmu-miR-669m-3p
- mmu-miR-3089-5p
- mmu-miR-181a-5p
- mmu-miR-136-5p
- mmu-miR-466e-5p
- mmu-miR-3967
- mmu-miR-218-5p
- mmu-miR-188-5p
- mmu-miR-5119
- mmu-miR-692
- mmu-miR-8103
- mmu-miR-3473c
- mmu-miR-223-3p
- mmu-miR-466a-3p
- mmu-miR-26a-5p
- mmu-miR-24-3p
- mmu-miR-1961
- mmu-miR-541-5p
- mmu-miR-374b-5p
- mmu-miR-669a-5p
- mmu-miR-142a-3p
- mmu-miR-344e-3p
- mmu-let-7c-5p
- mmu-miR-669l-5p
- mmu-miR-1942
- mmu-miR-3074-5p
- mmu-miR-466i-5p
- mmu-miR-3057-5p
- mmu-miR-3085-3p
- mmu-miR-2136
- mmu-miR-425-5p
- mmu-miR-15a-5p
- mmu-let-7b-5p
- mmu-miR-9-5p
- mmu-let-7e-5p
- mmu-let-7a-5p
- mmu-miR-448-3p
- mmu-miR-290a-5p
- mmu-miR-3071-5p
- mmu-miR-34b-5p
- mmu-miR-717
- mmu-miR-669b-5p
- mmu-miR-686
- mmu-miR-7b-5p
- mmu-miR-335-3p
- mmu-miR-5121
- mmu-miR-675-3p
- mmu-miR-466k
- mmu-miR-466n-3p
- mmu-miR-292a-5p
- mmu-miR-98-5p
- mmu-miR-742-3p
- mmu-miR-706
- mmu-miR-466p-3p
- mmu-miR-3078-5p
- mmu-miR-1192
- mmu-miR-1264-3p
- mmu-miR-297a-5p
- mmu-miR-669c-3p
- mmu-miR-1187
- mmu-miR-466d-5p
- mmu-miR-185-5p
- mmu-miR-203-3p
- mmu-let-7i-5p
- mmu-miR-3097-3p
- mmu-miR-329-3p
- mmu-miR-876-5p
- mmu-miR-5104
- mmu-miR-712-5p
- mmu-miR-216a-5p
- mmu-miR-764-5p
- mmu-miR-466f-3p
- mmu-miR-804
- mmu-miR-3097-5p
- mmu-miR-297b-5p
- mmu-miR-207
- mmu-miR-694
- mmu-miR-362-3p
- mmu-miR-669f-3p
- mmu-miR-3082-5p
- mmu-miR-297b-3p
- mmu-miR-665-3p
- mmu-miR-384-3p
- mmu-miR-297c-5p
- mmu-miR-324-3p
- mmu-miR-669p-5p
- mmu-miR-1195
- mmu-miR-466p-5p
- mmu-miR-466e-3p
- mmu-miR-190a-5p
- mmu-miR-19b-3p
- mmu-miR-669j
- mmu-miR-1897-5p
- mmu-miR-467f
- mmu-miR-7a-2-3p
- mmu-miR-511-3p
- mmu-miR-466a-5p
